Organism: Homo sapiens
Source: DisGeNET, all sources
Class: Finding

Score 0.1 to 0.3 (113):
AKT1, RERE, BBS1, BBS2, BBS4, CAV1, CTSC, CYP19A1, FOS, KDSR, GABRD, GJA1, GJB3, GNAS, HSPG2, IDUA, INSR, IRF6, KCNJ8, LMNA, MC1R, KMT2A, MT-CO1, MT-CO2, MT-CO3,
MT-ND1, MT-ND4, MT-ND5, MT-ND6, MT-TF, MT-TH, MT-TL1, MT-TQ, MT-TS1, MT-TS2, MT-TW, NFIX, NOTCH2, NPHP1, NRAS, PEPD, PPARG, PTEN, RAD21, DPF2, SKI, SMARCA4, SMARCB1, SMARCC2, SMARCE1,
SMO, SOX4, SOX11, TWIST1, UBE2A, ALMS1, MKKS, SMC1A, ARID1A, KCNAB2, SUCLA2, AIP, USP8, SMC3, EFTUD2, GNE, ABCC9, AGPAT2, SDCCAG8, SRCAP, MAPRE2, IFT27, RAB3GAP1, RAB18, TRIM32,
ABCA5, RAB3GAP2, NIPBL, IFT172, BSCL2, BBS9, SLC25A24, WDPCP, LZTFL1, MKS1, SETD5, BBS7, CHD7, MBD5, HDAC8, ARID1B, ELMO2, PRDM16, CDH23, GNPTAB, BBS10, ARMC5, CEP290, GPR101, ARL6,
LMNB2, BBIP1, TWIST2, TTC8, GJB4, TBC1D20, BBS5, CFAP418, BBS12, ARX, ARID2, TUBB, CAVIN1

Disease: Generalized hirsutism
UMLS: C1849211
